OMIM Gene-Disease Associations
Organism: Homo sapiens
Source: Harmonizome
Disease- or phenotype-causing gene mutations for heritable human diseases or phenotypes curated from biomedical publications

## mevalonic aciduria
OMIM mapping confirmed by DO. [SN]. (Human Disease Ontology, DOID_0050452)
Genes: MVK

## kindler syndrome
Kindler syndrome (KS) is the fourth major type of epidermolysis bullosa (EB, see this term) and is characterized by skin fragility and blistering at birth followed by development of photosensitivity and progressive poikilodermatous skin changes. (Orphanet Rare Disease Ontology, Orphanet_2908)
Genes: FERMT1

## moyamoya disease
A cerebral arterial disease characterized by constriction of certain arteries at the base of the brain. Blood flow is blocked by the constriction and also by blood clots. (Human Disease Ontology, DOID_13099)
Genes: MYMY1

## spinocerebellar ataxia 18
Genes: SCA18

## warburg micro syndrome 2
Genes: RAB3GAP2

## fibromatosis, gingival, 4
Genes: GINGF4

## hypophosphatemic rickets with hypercalciuria
Genes: SLC34A3

## retinitis pigmentosa 39
Genes: USH2A

## pelviureteric junction obstruction
Blockage of urine flow from the renal pelvis to the proximal ureter. (Human Phenotype Ontology, HP_0000074)
Genes: TBX18

## meckel syndrome 10
Genes: B9D2

## meckel syndrome 9
Genes: B9D1

## ?retinitis pigmentosa 55
Genes: ARL6

## ethylmalonic encephalopathy
Genes: ETHE1

## trifunctional protein deficiency
Genes: HADHA, HADHB

## acromicric dysplasia
Acromicric dysplasia is a rare bone dysplasia characterized by short stature, short hands and feet, mild facial dysmorphism, and characteristic X-ray abnormalities of the hands. (Orphanet Rare Disease Ontology, Orphanet_969)
Genes: FBN1

## temtamy preaxial brachydactyly syndrome
An autosomal recessive disease that is characterized by brachydactyly, hyperphalangism of digits, facial dysmorphism, dental anomalies, sensorineural hearing loss, delayed motor and mental development, and growth retardation and has_material_basis_in homozygous mutation in the CHSY1 gene. (Human Disease Ontology, DOID_0050814)
Genes: CHSY1

## {codeine sensitivity}
Genes: CYP2D6

## hypotrichosis 11
Genes: SNRPE

## friedreich ataxia with retained reflexes
Genes: FXN

## otosclerosis 2
Genes: OTSC2

## {biliary cirrhosis, primary, 2}
Genes: PBC2

## smith-magenis syndrome
Smith-Magenis syndrome (SMS) is a complex genetic disorder characterized by variable intellectual deficit, sleep disturbance, craniofacial and skeletal anomalies, psychiatric disorders, and speech and motor delay. (Orphanet Rare Disease Ontology, Orphanet_819)
Genes: RAI1

## creutzfeldt-jakob disease
OMIM mapping confirmed by DO. [SN]. (Human Disease Ontology, DOID_11949)
Genes: PRNP

## lymphedema-distichiasis syndrome
Genes: FOXC2

## marshall syndrome
Genes: COL11A1

## meckel syndrome 6
Genes: CC2D2A

## tay-sachs disease
OMIM mapping confirmed by DO. [SN]. (Human Disease Ontology, DOID_3320)
Genes: HEXA

## hyperalphalipoproteinemia
An elevated concentration of high-density lipoprotein cholesterol (HDL) in the blood. (Human Phenotype Ontology, HP_0012184)
Genes: CETP

## nephronophthisis 3
Genes: NPHP3

## lissencephaly 3
Genes: TUBA1A

